GO term: lipid transfer activity
Species: Candidozyma auris
Database: Gene Ontology annotations
Description: Removes a lipid from a membrane or a monolayer lipid particle, transports it through the aqueous phase while protected in a hydrophobic pocket, and brings it to an acceptor membrane or lipid particle. This results in intermembrane transfer of lipids.
Identifier: GO:0120013
Synonyms: intermembrane lipid transfer activity
Parent terms: is a transporter activity; is a lipid carrier activity
Child terms with annotated genes: glycolipid transfer activity (1)
Aspect: molecular function
Evidence codes: IEA electronic annotation

Genes annotated directly (1):
- B9J08_002732: enables, IEA

Further genes annotated to more specific terms (1):
- CJI97_002785
